# Guttmacher syndrome

Organism: Rattus norvegicus
Source: Alliance of Genome Resources disease annotations
Evidence codes: IEA electronic annotation

A syndrome characterized by preaxial deficiencies of the hands and feet, postaxial polydactyly of the hands, and hypospadias that has material basis in heterozygous mutation in the HOXA13 gene on chromosome 7p15.2.

Associated genes (1):
- Hoxa13 (homeo box A13): implicated via orthology, IEA based on HOXA13 (Hsa)

Identifier: DOID:0111544
Synonyms: autosomal dominant preaxial deficiency, postaxial polydactyly, and hypospadias; preaxial deficiency, postaxial polydactyly and hypospadias; preaxial deficiency-postaxial polydactyly-hypospadias syndrome
Parent terms: is a autosomal dominant disease; is a hypospadias; is a syndrome; is a Postaxial Polydactyly; is a Preaxial Polydactyly; is a Multiple Abnormalities
